Set: regulation of stem cell differentiation
Species: Homo sapiens
Database: Harmonizome dataset GO Biological Process Annotations 2025
Description: Any process that modulates the frequency, rate or extent of stem cell differentiation. (Gene Ontology, GO_2000736)
Link: http://amigo.geneontology.org/amigo/term/GO:2000736
Set type: biological process
Association: gene-biological process associations from curated gene annotations
Measurement: association by literature curation

Genes (50):
ABL1 BMPR1A CCM2 CHD3 CHD4 DPEP3 EIF2AK2 ESRRB FZD1 GATAD2A GATAD2B GDNF HDAC1 HDAC2 HES5 HNRNPU HOXB4 ITCH JAG1 KAT5 LOC102724023 METTL3 MTA1 MTA2 MTA3
MTCH2 NELFB NOTCH1 NR5A2 NSUN2 NUDT21 OCIAD1 PDGFRA PRKDC PTN PUS7 RBBP4 RBBP7 RBM24 SETD1A SIRT6 SLC4A11 SMYD5 SP7 TACSTD2 TCF15 TGFBR2 WNT3 YTHDF2 ZFP36L2
